BIOCARTA_ATM_PATHWAY
Homo sapiens, MSigDB C2, Enrichment Map gene sets

Genes (18):
ATM BRCA1 CDKN1A CHEK1 CHEK2 GADD45A JUN MAPK8 MDM2 MRE11 NBN NFKB1 NFKBIA RAD50 RAD51 RBBP8 RELA TP73
